ASB5 (Homo sapiens): relations recorded in curated interaction databases

ASB5 interacts with AKR1B1 (BioGRID) [PMID 24337577]; ASB1 (BioGRID) [PMID 24337577]; ATP2A2 (BioGRID) [PMID 24337577]; ATP5F1B (BioGRID) [PMID 24337577]; ATP5F1C (BioGRID) [PMID 24337577]; BSG (BioGRID) [PMID 24337577]; CRYAB (BioGRID) [PMID 24337577]; CUL5 (BioGRID) [PMID 24337577]; DNAJA1 (BioGRID) [PMID 24337577]; ELOB (BioGRID) [PMID 24337577]; ELOC (BioGRID) [PMID 24337577]; ENO2 (BioGRID) [PMID 24337577]; GCN1 (BioGRID) [PMID 24337577]; HIF1AN (BioGRID) [PMID 24337577]; LRPPRC (BioGRID) [PMID 24337577]; PPP2CB (BioGRID) [PMID 24337577]; PRKDC (BioGRID) [PMID 24337577]; PTS (BioGRID) [PMID 24337577]; RAB1A (BioGRID) [PMID 24337577]; RPN1 (BioGRID) [PMID 24337577]; SLC3A2 (BioGRID) [PMID 24337577]; SLIRP (BioGRID) [PMID 24337577].